Organism: Canis lupus familiaris
Source: Gene Ontology annotations
Aspect: biological process
Evidence codes: IBA biological aspect of ancestor; IEA electronic annotation; ISS sequence or structural similarity

Genes annotated directly (4):
- LEP (leptin): involved in, IEA; ISS
- FCGR2B (Fc fragment of IgG receptor IIb): involved in, IBA; IEA
- FCGR1A (Fc fragment of IgG receptor Ia): involved in, IBA; IEA
- ARHGEF2 (Rho/Rac guanine nucleotide exchange factor 2): involved in, IEA; ISS

Genes annotated directly: involved in, IEA (46):
ADAM10, ARFGEF2, CCR2, CD2, CD84, CLU, DHX9, EPHB2, FADD, FRMD8, FZD5, HAVCR2, HMGB1, IL12B, IL23A, IL6, ISL1, LBP, LY96, MAVS, MIF, MMP8, OAS1, OAS2, OAS3,
PLCG2, PSEN1, PTPRC, PYCARD, RIPK1, RIPK2, SELENOK, SETD4, SPHK2, STAT3, SYK, TGFB1, THBS1, TIRAP, TLR1, TLR3, TLR4, TLR9, TNFRSF8, TWIST1, WNT5A

GO term: positive regulation of tumor necrosis factor production
Any process that activates or increases the frequency, rate or extent of tumor necrosis factor production.
Identifier: GO:0032760
Synonyms: positive regulation of TNF production; positive regulation of TNF-alpha production; positive regulation of tumor necrosis factor-alpha production; up regulation of tumor necrosis factor production; up-regulation of tumor necrosis factor production; upregulation of tumor necrosis factor production
Parent terms: is a regulation of tumor necrosis factor production; is a positive regulation of tumor necrosis factor superfamily cytokine production
Regulates: positively regulates tumor necrosis factor production
